Transcription factor: ZNF317 (zinc finger protein 317)
Species: Homo sapiens
Database: ChEA3, Enrichr query co-occurrence library
Content: the 300 genes that most often appear with the factor in gene lists submitted for enrichment analysis

Co-occurring genes (298):
EGR1, BHLHE40, NCOA3, FEM1C, PDPK1, HOOK2, SRCAP, POLR1B, PKN1, GNPDA1, FOS, DDIT4, MELTF, POLR1G, DUSP12, PRNP, JUN, PXDN, KLF6, PRKCSH, COLEC11, PPP1R15A, ATF3, MYC, CHEK2,
FOSL2, ITM2C, LRIG1, TRAF3, SLC7A5, BRD2, IRS2, POLR2D, CDKN1A, PPRC1, JUNB, HOOK1, SGK1, DHX8, NUFIP2, AGO2, LDLR, LCOR, DUSP5, DDR2, ADM, AURKB, PMAIP1, SLC3A2, PLPPR3,
BCOR, BCL6, KHSRP, GADD45B, SIRT1, CIRBP, PITRM1, POLR2A, GADD45A, MRPS7, SERTAD1, ILF3, ZBTB43, BCLAF1, OSER1, NFKBIZ, FOSB, MIDN, ZNF263, YTHDF2, CCND1, ETV3, KLF4, EFNA2, PFKFB3,
MRTFA, ABCB1, HSP90AB1, DDX21, CHD2, EEF2, FANCA, INSIG1, PIK3R1, MAP3K8, HHAT, BMAL1, USP36, SLC38A2, GDF15, CITED2, AMD1, EIF5, DLEC1, EP300, STIP1, TXNIP, MKNK2, ZNF134, CISD2,
RBM47, SQSTM1, TRIB1, TOB1, SLC2A3, IFIT3, PIGU, SLC7A1, PPM1D, NFKBIA, NR4A1, DUSP6, PGAP3, GEMIN4, FASN, PTP4A1, RAPGEF1, GTF2B, DNAJB1, CSRNP1, HIF1A, NFIL3, ZNF212, HECA, MYADM,
E2F3, SLC22A5, CBX4, VEGFA, STAT3, BTG2, STAT1, NFKB1, AKIRIN1, ID3, RNF4, SERPINB8, YOD1, MDM4, THBS1, UBC, ASNS, IRF1, USP7, CHD6, MRPS12, DUSP4, TNPO2, DDIT3, CBLL1,
IDI1, PRKDC, KRI1, VSIG2, LGALSL, GTF3C4, BRPF1, HSPA8, JMJD1C, CPEB4, ARRDC3, NFKB2, IER5, FLNB, ANKRD11, FOXO3, KPNA2, FAM53C, CCN2, STK17B, PTGS2, PTPN1, NOL6, CEBPG, ARRDC2,
IRF2BP2, NAMPT, ZNF426, ZNF627, KMT2E, SLC44A2, SIN3A, MIEF1, RRP1B, CEMIP2, PARP1, HMOX1, RBMX, MAFF, CTDP1, DHX15, JARID2, CREBBP, SLC20A1, MCL1, MXD1, NUP62, UPP1, RHOB, CELSR1,
ZNF274, JUND, SOCS3, SGK3, NPPC, RELB, PTBP1, EPRS1, KDM2B, DNAJB6, MEF2A, WHAMM, DEDD2, ZFP36, TNFAIP3, GATD3, ZFP36L2, RBM15, ERRFI1, NOP14, DHX37, GATAD2A, FLNA, PFAS, IL6ST,
DDX17, WTAP, SLC2A1, DNPEP, ATF6, TIPARP, IGFBP3, MAX, GPBP1, FDFT1, ZNF121, CD36, ZSWIM6, CD83, CKS2, ABCF1, SMAD7, ZNF281, SEPHS2, FZD9, IER2, PCDHB16, XBP1P1, YY1, SLC38A1,
STK35, USP8, SBDS, MLF2, CCND2, DPYSL2, PRDM1, HEXIM1, PUF60, SON, TWNK, ZNF398, ID1, LUZP1, CUX1, HSPH1, WNK1, KLF2, PHLDA1, EWSR1, CBLB, SRRM2, CHAF1A, CTDSP2, PIM3,
FHL2, FNDC3B, MTHFD2, CRTC3, SMAD3, ARID5B, ZBTB39, FOXN2, UBAP2L, BIRC3, ZBTB24, BRCA1, HBEGF, RBM14, TP53, RNF213, E2F2, SLC25A19, NOP2, SMARCA4, TSC22D3, BCL11A, KLF10
